Gene set: MP_ABNORMAL_SYNAPTIC_VESICLE_NUMBER
Species: Mus musculus
Database: MSigDB 2026.2.Mm, Mammalian Phenotype Ontology
Description: anomaly in the number of the small, membrane bound sacs that contain various neurotransmitter molecules that are concentrated at pre-synaptic membranes and release the neurotransmitters by fusion of these vesicles with the presynaptic membrane, followed by exocytosis of their contents
Exact source: MP:0004792

Members (42):
Erc2, Fgf7, Pacsin1, Cltb, Dnm1, Kif1a, Gdi1, Kif1b, Slc17a7, Nbea, Snap91, Syn2, Fgfr2, Cdh2, Syde1, Stx1a, Dnajc6, Tnr, Map6, Slc17a6, Cacng2, Pclo, Stx1b, Pfn2, Clta,
Bsn, Fmr1, Ston2, Elovl4, Cttnbp2, Mecp2, Stmn2, Eps15l1, Camk2a, Nedd4, Fgf22, Igsf21, C3, Ap1s2, Unc13a, Pcdh17, Madd
